Organism: Macaca mulatta
Source: Gene Ontology annotations
Aspect: molecular function
Further genes annotated only to more specific terms: 759
Evidence codes: IBA biological aspect of ancestor; IEA electronic annotation; ISS sequence or structural similarity

Genes annotated directly (3):
- MLC1 (modulator of VRAC current 1): enables, IEA; ISS
- MYC (MYC proto-oncogene, bHLH transcription factor): enables, IEA; ISS
- NUF2 (NUF2 component of NDC80 kinetochore complex): enables, IBA

Genes annotated directly: enables, IEA (176):
A0A5F7ZUN3, ABCC9, ACD, ACTN1, ADM2, ADRB2, AFG2A, AGER, AJAP1, ANKRD54, APOE, APPL1, APPL2, ATG101, ATM, BAG3, BECN2, BRK1, CAPG, CARMIL1, CARMIL2, CAV3, CBX5, CCDC146, CD36,
CDC42BPB, CDCA5, CDKN1A, CDKN1B, CDKN1C, CEP131, CHMP6, CIB2, CIRSR, CLNK, CLU, CNOT12, COXFA4, CRB2, CRYAB, DAB2IP, DAG1, DCLRE1B, DDB1, DERL1, DERL2, DERL3, DET1, DHX34, ECM2,
EPCAM, EPHB1, EPHB2, EPOP, F6TSW2, FBLN1, FBN1, FMR1, FRRS1L, FZD4, FZD5, GGA3, GNB1, GNB2, GNB4, GTSF1L, HCLS1, HELB, HMBOX1, HNRNPU, INCA1, ING2, INSR, IP6K2, IST1,
ITGA2, ITGB1, KCTD2, KCTD5, KIF3A, KIF5B, LCA5, LIN37, LRP1, LZTFL1, MB21D2, MCM9, MCUR1, MED1, MLKL, MTHFR, MTOR, MYO10, MYO1B, NACC2, NCK2, NCKAP1L, NDUFA8, NDUFAF2, NFE2L1,
NOD1, NOD2, NRAS, NSF, NUMA1, NVL, OCA2, PCNA, PDGFRA, PEX1, PEX26, PEX6, PFKP, PINK1, POLDIP3, PRICKLE1, PRKN, PRNP, PSMG3, PSMG4, PTCH1, PTPRF, RAD18, RAP1A, RAP1B,
RIPK1, RNF5, RPTOR, RRAS, RS1, SAMTOR, SESN2, SF3B3, SIX2, SLC25A3, SLC25A46, SLF1, SLF2, SOX7, SPATA2, STRN, STRN3, STRN4, TBC1D5, TELO2, TERF2, TFRC, THRA, TLR2, TRAF2,
TREM2, TSG101, TSHR, TSSC4, TSSK2, TSSK4, TSSK6, TUB, TUBA4A, TULP2, TWF1, ULK1, UPF1, USF1, UTRN, VCP, VIPAS39, VPS4B, WDR47, WRAP53, WRN, XPC, XRCC5, XRCC6, YWHAH,
ZFP36

GO term: protein-containing complex binding
Binding to a macromolecular complex.
Identifier: GO:0044877
Synonyms: protein complex binding
Parent terms: is a binding
Child terms with annotated genes: complement component C1q complex binding (7); type I interferon receptor binding (11); integrin binding (106); collagen binding (51); anaphase-promoting complex binding (8); immunoglobulin binding (16); MHC protein complex binding (21); spectrin binding (19); nucleosome binding (55); G-protein beta/gamma-subunit complex binding (17); mismatch repair complex binding (11); heterotrimeric G-protein binding (4); Fc-gamma receptor I complex binding (2); AP-2 adaptor complex binding (9); AP-1 adaptor complex binding (4); AP-3 adaptor complex binding (16); mediator complex binding (4); BLOC-2 complex binding (1); T cell receptor binding (6); ribonucleoprotein complex binding (153); activin binding (9); actin filament binding (178); transcription factor TFIIH holo complex binding (1); NuA4 histone acetyltransferase complex binding (1); TAP complex binding (1); oligosaccharyltransferase complex binding (2); BBSome binding (2); GARP complex binding (1); TSC1-TSC2 complex binding (1); fibrinogen binding (6); proteasome binding (17); dynein complex binding (19); protein-lipid complex binding (22); Arp2/3 complex binding (13); IkappaB kinase complex binding (1); Sec61 translocon complex binding (1); P-TEFb complex binding (3); intraciliary transport particle A binding (2); intraciliary transport particle B binding (6); NuRD complex binding (4); mitochondrial proton-transporting ATP synthase complex binding (2); mRNA cap binding complex binding (4); BAT3 complex binding (4); beta-catenin destruction complex binding (2); TORC2 complex binding (2); proteasome regulatory particle binding (2); retromer complex binding (7); CCR4-NOT complex binding (4); exon-exon junction complex binding (1)
